Prokr2
Mus musculus, miEAA, miRTarBase mature

microRNAs (2):
mmu-miR-878-5p, mmu-miR-129-5p
